Disease: Familial clubfoot due to 17q23.1q23.2 microduplication
Species: Homo sapiens
Database: Orphanet rare diseases and associated genes
Description: 17q23.1-q23.2 microduplication is a newly described cause of familial isolated clubfoot.
Identifier: ORPHA:238578
Parent terms: is a Familial clubfoot with or without associated lower limb anomalies; is a Partial duplication of the long arm of chromosome 17 syndrome

Associated genes (1):
- TBX4 (T-box transcription factor 4): role in the phenotype, PMID:20598276
